autophagosome maturation (GO:0097352)
Mus musculus, miEAA, GO Annotations indirect mature

microRNAs (54):
- mmu-let-7b-5p
- mmu-miR-1193-3p
- mmu-miR-1195
- mmu-miR-1199-5p
- mmu-miR-125a-5p
- mmu-miR-125b-5p
- mmu-miR-1264-3p
- mmu-miR-129-1-3p
- mmu-miR-129-2-3p
- mmu-miR-129-5p
- mmu-miR-139-5p
- mmu-miR-142a-5p
- mmu-miR-145a-5p
- mmu-miR-15a-5p
- mmu-miR-17-5p
- mmu-miR-1843a-5p
- mmu-miR-1896
- mmu-miR-1934-5p
- mmu-miR-1958
- mmu-miR-1967
- mmu-miR-301b-3p
- mmu-miR-3064-5p
- mmu-miR-3069-5p
- mmu-miR-3082-5p
- mmu-miR-3085-3p
- mmu-miR-3087-3p
- mmu-miR-3089-5p
- mmu-miR-30e-5p
- mmu-miR-3110-5p
- mmu-miR-324-3p
- mmu-miR-329-3p
- mmu-miR-340-5p
- mmu-miR-346-5p
- mmu-miR-3470a
- mmu-miR-3473c
- mmu-miR-351-5p
- mmu-miR-362-3p
- mmu-miR-362-5p
- mmu-miR-448-5p
- mmu-miR-466i-3p
- mmu-miR-5099
- mmu-miR-5125
- mmu-miR-5134-5p
- mmu-miR-5135
- mmu-miR-665-3p
- mmu-miR-692
- mmu-miR-706
- mmu-miR-709
- mmu-miR-743a-3p
- mmu-miR-743b-3p
- mmu-miR-759
- mmu-miR-804
- mmu-miR-883a-3p
- mmu-miR-883b-3p
